GO term: T cell costimulation
Species: Xenopus tropicalis
Database: Gene Ontology annotations
Description: The process of providing, via surface-bound receptor-ligand pairs, a second, antigen-independent, signal in addition to that provided by the T cell receptor to augment T cell activation.
Identifier: GO:0031295
Synonyms: T cell co-stimulation; T lymphocyte costimulation; T-cell co-stimulation; T-cell costimulation; T-lymphocyte costimulation
Parent terms: is a lymphocyte costimulation; is a positive regulation of T cell activation
Aspect: biological process
Evidence codes: IBA biological aspect of ancestor; IEA electronic annotation

Genes annotated directly (1):
- icos (inducible T-cell costimulator): acts upstream of or within, IEA

Genes annotated directly: involved in, IBA (7):
LOC100489320 cd80 cd86 hhla2 pdcd1lg2 LOC101731191 LOC100496873
